Disease: gingival fibromatosis
Species: Xenopus tropicalis
Database: Alliance of Genome Resources disease annotations
Description: A gingival overgrowth characterized by benign, slowly progressive, nonhemorrhagic, fibrous enlargement of the oral masticatory mucosa.
Identifier: DOID:0060466
Synonyms: fibromatosis gingivae; gingival fibromatoses; hereditary gingival fibromatosis; hereditary gingival hyperplasia
Parent terms: is a gingival overgrowth; is a Mouth Abnormalities
Child terms with annotated genes: gingival fibromatosis 1 (1); gingival fibromatosis 5 (1)
Evidence codes: IEA electronic annotation

Associated genes (1):
- sos1 (SOS Ras/Rac guanine nucleotide exchange factor 1): implicated via orthology, IEA based on SOS1 (Hsa)

Further genes annotated to more specific terms (1):
- rest (RE1 silencing transcription factor)
